# mitochondrial DNA replication

Organism: Dictyostelium discoideum
Source: Gene Ontology annotations
Aspect: biological process
Evidence codes: IBA biological aspect of ancestor; IMP mutant phenotype; ISS sequence or structural similarity

The process in which new strands of DNA are synthesized in the mitochondrion.

Genes annotated directly (1):
- DDB_G0288209 (T7-like mitochondrial DNA helicase): involved in, IMP PMID:30563453; ISS; IBA

Identifier: GO:0006264
Synonyms: mtDNA replication; replication of mitochondrial DNA
Parent terms: is a DNA-templated DNA replication; is a mitochondrial DNA metabolic process
